NOP56 (Homo sapiens): relations recorded in curated interaction databases

NOP56 interacts with AATF (BioGRID) [PMID 34079125]; ABCF1 (IntAct/BioGRID) [PMID 26496610]; ABCF2 (BioGRID) [PMID 26344197]; ACTA2 (BioGRID) [PMID 12777385, 33961781]; ACTG2 (BioGRID) [PMID 12777385]; AFF4 (BioGRID) [PMID 34079125]; AGO1 (IntAct/BioGRID) [PMID 17932509]; AGR2 (BioGRID) [PMID 30575818]; AIRE (BioGRID) [PMID 20085707]; AKT1 (IntAct/BioGRID) [PMID 31980649]; ANKRD11 (BioGRID) [PMID 34079125]; ANKRD55 (BioGRID) [PMID 31620119]; ANLN (BioGRID) [PMID 31586073]; ANP32E (BioGRID) [PMID 34079125]; APEX1 (BioGRID) [PMID 28986522, 34079125]; ARHGAP36 (IntAct/BioGRID) [PMID 32203420]; ARHGAP39 (BioGRID) [PMID 32203420]; ARRB2 (IntAct/BioGRID) [PMID 17620599]; ASF1A (BioGRID) [PMID 34079125]; ATAD3B (BioGRID) [PMID 26344197]; ATAD5 (IntAct/BioGRID) [PMID 26496610]; ATF2 (BIND) [PMID 15546613]; ATP1A1 (BioGRID) [PMID 35681168]; ATRX (BioGRID) [PMID 34162889]; AURKB (BioGRID) [PMID 31586073].
NOP56 interacts with BAP1 (BioGRID) [PMID 35446349]; BCAP31 (BioGRID) [PMID 34079125]; BCOR (IntAct/BioGRID) [PMID 27505670]; BIRC3 (BioGRID) [PMID 30948266]; BLM (BioGRID) [PMID 34079125]; BMPR2 (HPRD) [PMID 15188402]; BMS1 (BioGRID) [PMID 34079125]; BOP1 (BioGRID) [PMID 22939629, 34079125]; BRCA1 (BioGRID) [PMID 26831064]; BRD2 (BioGRID) [PMID 34079125]; BRD3 (BioGRID) [PMID 30554943, 34079125]; BRD4 (BioGRID) [PMID 30554943]; BRD7 (BioGRID) [PMID 30940648]; BRDT (BioGRID) [PMID 30554943]; BRIX1 (IntAct/BioGRID) [PMID 12777385, 26344197, 26496610]; BSG (BioGRID) [PMID 26186194]; BTF3 (BioGRID) [PMID 33644029]; BTRC (BioGRID) [PMID 36199071]; BUD13 (BioGRID) [PMID 34079125]; C12orf43 (IntAct/BioGRID) [PMID 26496610, 34079125]; C1QBP (BioGRID) [PMID 32877691]; C7orf50 (IntAct/BioGRID) [PMID 26496610]; C8orf33 (IntAct/BioGRID) [PMID 26496610]; CALR (BioGRID) [PMID 34079125]; CALU (BioGRID) [PMID 34079125].
NOP56 interacts with CAND1 (IntAct/BioGRID) [PMID 21145461]; CANX (BioGRID) [PMID 34079125]; CAVIN1 (BioGRID) [PMID 22939629]; CCDC124 (IntAct/BioGRID) [PMID 26496610]; CCDC137 (IntAct/BioGRID) [PMID 26496610]; CCDC8 (BioGRID) [PMID 24711643]; CCDC86 (BioGRID) [PMID 26344197]; CCNF (BioGRID) [PMID 36114006]; CDC6 (IntAct/BioGRID) [PMID 26496610]; CDH1 (BioGRID) [PMID 25468996]; CDK11B (BioGRID) [PMID 34079125]; CEBPZ (IntAct/BioGRID) [PMID 26496610, 34079125]; CENPA (BioGRID) [PMID 34079125]; CENPC (BioGRID) [PMID 34079125]; CENPT (BioGRID) [PMID 34079125]; CENPV (IntAct/BioGRID) [PMID 26496610]; CEP295 (BioGRID) [PMID 35831314]; CEP63 (IntAct/BioGRID) [PMID 35709258, 35989368]; CFTR (IntAct) [PMID 36012204]; CHCHD1 (BioGRID) [PMID 32877691]; CHD1 (BioGRID) [PMID 34079125]; CHD3 (BioGRID) [PMID 28977666]; CHD4 (BioGRID) [PMID 28977666, 32744500]; CHMP4B (BioGRID) [PMID 31586073]; CHMP4C (BioGRID) [PMID 31586073].
NOP56 interacts with CIRBP (IntAct/BioGRID) [PMID 26496610]; CIT (BioGRID) [PMID 31586073]; CKAP4 (BioGRID) [PMID 34079125]; CLPTM1L (BioGRID) [PMID 34079125]; CLSTN1 (BioGRID) [PMID 33961781]; CNBP (IntAct/BioGRID) [PMID 28514442]; COIL (BioGRID) [PMID 34079125]; COPS5 (IntAct/BioGRID) [PMID 21145461]; COQ2 (IntAct/BioGRID) [PMID 29128334]; COX15 (IntAct/BioGRID) [PMID 29128334]; CREBBP (BIND) [PMID 15616580]; CSNK2A1 (IntAct/BioGRID) [PMID 22113938]; CTBP1 (IntAct) [PMID 31041561]; CTCF (IntAct/BioGRID) [PMID 34591612]; CUL3 (IntAct/BioGRID) [PMID 21145461]; CUL7 (BioGRID) [PMID 24711643]; CWC25 (BioGRID) [PMID 34079125]; CWF19L2 (BioGRID) [PMID 34079125]; CXCR6 (BioGRID) [PMID 22939629, 26344197]; DCAF13 (BioGRID) [PMID 26344197, 30283081]; DCPS (BioGRID) [PMID 29478914]; DDOST (BioGRID) [PMID 34079125]; DDRGK1 (BioGRID) [PMID 32160526, 32807901]; DDX10 (IntAct/BioGRID) [PMID 26496610, 34079125]; DDX18 (IntAct/BioGRID) [PMID 26344197, 26496610, 34079125].
NOP56 interacts with DDX21 (IntAct/BioGRID) [PMID 12777385, 26496610, 34079125]; DDX23 (BioGRID) [PMID 34079125]; DDX24 (IntAct/BioGRID) [PMID 26344197, 26496610, 34079125]; DDX27 (BioGRID) [PMID 26344197, 34079125]; DDX31 (BioGRID) [PMID 34079125]; DDX49 (BioGRID) [PMID 34079125]; DDX50 (BioGRID) [PMID 26344197, 34079125]; DDX52 (BioGRID) [PMID 34079125]; DDX54 (IntAct/BioGRID) [PMID 26496610, 34079125]; DDX55 (IntAct/BioGRID) [PMID 26496610, 34079125]; DDX56 (BioGRID) [PMID 26344197, 34079125]; DECR1 (IntAct/BioGRID) [PMID 26496610]; DEK (IntAct/BioGRID) [PMID 26496610]; DGCR8 (BioGRID) [PMID 33961781]; DHX15 (BioGRID) [PMID 22939629, 26344197]; DHX16 (BioGRID) [PMID 34079125]; DHX30 (IntAct/BioGRID) [PMID 26496610]; DHX33 (IntAct/BioGRID) [PMID 26496610, 34079125]; DHX37 (IntAct/BioGRID) [PMID 26496610, 34079125]; DHX57 (IntAct/BioGRID) [PMID 26496610]; DHX9 (IntAct/BioGRID) [PMID 12777385, 22939629, 26496610]; DISC1 (IntAct/BioGRID) [PMID 29961565]; DKC1 (BioGRID) [PMID 26344197, 34079125]; DLST (IntAct/BioGRID) [PMID 29128334]; DNAJC25 (BioGRID) [PMID 33957083].
NOP56 interacts with DNAJC8 (BioGRID) [PMID 34079125]; DNAJC9 (BioGRID) [PMID 33957083]; DNTTIP2 (BioGRID) [PMID 34079125]; DOT1L (BioGRID) [PMID 35850772]; DPP4 (BioGRID) [PMID 34709727]; DYNC1LI1 (BioGRID) [PMID 30217970]; E2F1 (BIND) [PMID 10766737, 11799067]; E2F2 (BIND) [PMID 10766737]; E2F3 (BIND) [PMID 10766737]; E2F4 (BIND/BioGRID) [PMID 10766737, 11799067, 15525513, 15782160, 35253629]; EBNA1BP2 (IntAct/BioGRID) [PMID 12777385, 22939629, 26344197, 26496610, 34079125]; ECT2 (BioGRID) [PMID 31586073]; EED (BioGRID) [PMID 24457600]; EEF1A1 (BioGRID) [PMID 12777385, 22939629]; EEF2 (BioGRID) [PMID 12777385]; EFTUD2 (BioGRID) [PMID 28515276]; EIF2B1 (IntAct/BioGRID) [PMID 26496610]; EIF2B4 (IntAct/BioGRID) [PMID 26496610]; EIF2S2 (BioGRID) [PMID 26344197]; EIF2S3 (IntAct/BioGRID) [PMID 26496610]; ELOA (BioGRID) [PMID 34079125]; ELP3 (BIND) [PMID 15616580]; EMC1 (BioGRID) [PMID 34079125]; EMC2 (BioGRID) [PMID 27342126]; ENO1 (BioGRID) [PMID 22658674].
NOP56 interacts with EP300 (BioGRID) [PMID 33742100]; EPHA1 (IntAct/BioGRID) [PMID 35384245]; ERBB2 (BIND) [PMID 15380516]; ERCC6 (IntAct/BioGRID) [PMID 26496610]; ERP29 (BioGRID) [PMID 34079125]; ESF1 (BioGRID) [PMID 34079125]; ESR1 (IntAct/BioGRID) [PMID 21182205]; ESR2 (IntAct) [PMID 21182203]; ESYT2 (IntAct/BioGRID) [PMID 26496610]; EXOSC4 (BioGRID) [PMID 26344197]; EXOSC9 (IntAct/BioGRID) [PMID 26496610, 34079125]; EZH2 (BioGRID) [PMID 27634302, 36517590]; FAM111A (IntAct/BioGRID) [PMID 26496610]; FANCD2 (BioGRID) [PMID 31180492]; FBL (IntAct/BioGRID) [PMID 17636026, 22939629, 26186194, 26344197, 26496610, 28514442 and 4 more]; FBXO32 (BioGRID) [PMID 33462405]; FBXW7 (BioGRID) [PMID 33658012]; FGFBP1 (BioGRID) [PMID 33961781]; FMR1NB (IntAct/BioGRID) [PMID 26186194, 28514442]; FTSJ3 (BioGRID) [PMID 22939629, 26344197, 34079125]; FXR1 (IntAct/BioGRID) [PMID 26496610]; GANAB (BioGRID) [PMID 34079125]; GATA4 (BioGRID) [PMID 35182466]; GLYR1 (IntAct/BioGRID) [PMID 26344197, 26496610]; GNL2 (BioGRID) [PMID 34079125].
NOP56 interacts with GNL3 (IntAct/BioGRID) [PMID 12777385, 22939629, 26344197, 26496610, 34079125]; GNL3L (BioGRID) [PMID 34079125]; GPATCH4 (IntAct/BioGRID) [PMID 28514442, 34079125]; GRSF1 (BioGRID) [PMID 29395067, 32877691]; GTF2F1 (BioGRID) [PMID 34079125]; GTF3C4 (IntAct/BioGRID) [PMID 26496610]; GTPBP4 (IntAct/BioGRID) [PMID 26344197, 26496610, 34079125]; H1-10 (IntAct/BioGRID) [PMID 12777385, 26496610]; H1-3 (BioGRID) [PMID 12777385]; H1-4 (BioGRID) [PMID 33961781]; H2AC4 (BioGRID) [PMID 27248496]; H2AC8 (BioGRID) [PMID 27248496]; H2BC14 (BioGRID) [PMID 12777385]; H2BC3 (BioGRID) [PMID 27248496]; H3-3A (BIND) [PMID 15616580]; H3-3B (BIND) [PMID 15616580]; H4C1 (BioGRID) [PMID 27248496, 30804502]; H4C11 (BioGRID) [PMID 27248496, 30804502]; H4C12 (BioGRID) [PMID 27248496, 30804502]; H4C13 (BioGRID) [PMID 27248496, 30804502]; H4C14 (BioGRID) [PMID 27248496, 30804502]; H4C15 (BioGRID) [PMID 27248496, 30804502]; H4C16 (BioGRID) [PMID 27248496, 30804502]; H4C2 (BioGRID) [PMID 27248496, 30804502]; H4C3 (BioGRID) [PMID 27248496, 30804502].
NOP56 interacts with H4C4 (BioGRID) [PMID 27248496, 30804502]; H4C5 (BioGRID) [PMID 27248496, 30804502]; H4C6 (BioGRID) [PMID 27248496, 30804502]; H4C8 (BioGRID) [PMID 27248496, 30804502]; H4C9 (BioGRID) [PMID 27248496, 30804502]; HDAC11 (IntAct/BioGRID) [PMID 23752268]; HEATR1 (BioGRID) [PMID 34079125]; HIRIP3 (BioGRID) [PMID 34079125]; HMOX2 (IntAct/BioGRID) [PMID 30021884]; HNRNPA1 (BioGRID) [PMID 12777385]; HNRNPM (BioGRID) [PMID 12777385]; HNRNPU (IntAct/BioGRID) [PMID 12777385, 26496610]; HSD17B10 (IntAct/BioGRID) [PMID 26496610]; HSP90B1 (BioGRID) [PMID 34079125]; HSPA5 (BioGRID) [PMID 34079125]; HYOU1 (BioGRID) [PMID 34079125]; IBTK (IntAct/BioGRID) [PMID 26496610]; IFI16 (BioGRID) [PMID 31665637]; IFI35 (BIND) [PMID 15380516]; IGF2BP1 (BioGRID) [PMID 12777385]; ILF2 (BioGRID) [PMID 12777385]; ILF3 (BioGRID) [PMID 12777385]; IMP4 (IntAct/BioGRID) [PMID 26496610]; INS (BioGRID) [PMID 32457219]; INSYN2A (IntAct/BioGRID) [PMID 28514442].
NOP56 interacts with JADE2 (IntAct/BioGRID) [PMID 26496610]; JUN (BIND/IntAct) [PMID 15546613, 25609649]; KBTBD4 (BioGRID) [PMID 33417871]; KIF14 (BioGRID) [PMID 31586073]; KIF20A (BioGRID) [PMID 31586073]; KIF23 (BioGRID) [PMID 31586073]; KLF12 (IntAct/BioGRID) [PMID 35140242]; KLF15 (IntAct/BioGRID) [PMID 35140242]; KLF16 (IntAct/BioGRID) [PMID 35140242]; KLF4 (IntAct/BioGRID) [PMID 35140242]; KLF6 (BioGRID) [PMID 17636026]; KNOP1 (BioGRID) [PMID 34079125]; KPNA1 (BioGRID) [PMID 26344197, 33961781]; KPNA3 (BioGRID) [PMID 33961781]; KPNA4 (BioGRID) [PMID 33961781]; KPNA5 (BioGRID) [PMID 33961781]; KPNA6 (BioGRID) [PMID 26344197, 33961781]; KPNB1 (BioGRID) [PMID 26344197]; KRI1 (IntAct/BioGRID) [PMID 26496610, 34079125]; KRR1 (BioGRID) [PMID 26344197, 34079125]; L1TD1 (IntAct) [PMID 25702638]; L3MBTL1 (IntAct/BioGRID) [PMID 27705803]; LARP1 (IntAct/BioGRID) [PMID 26496610]; LARP7 (IntAct/BioGRID) [PMID 18281698, 26725010, 29845934, 34079125]; LAS1L (BioGRID) [PMID 34079125].
NOP56 interacts with LBHD1 (BioGRID) [PMID 26496610]; LEMD2 (IntAct/BioGRID) [PMID 26496610]; LENG8 (BioGRID) [PMID 34079125]; LEO1 (BioGRID) [PMID 34079125]; LGALS9 (BioGRID) [PMID 31995728]; LHX1 (IntAct/BioGRID) [PMID 35140242]; LIN28A (IntAct) [PMID 34816099]; LMAN1 (BioGRID) [PMID 34079125]; LMNA (BioGRID) [PMID 25948554]; LRPAP1 (BioGRID) [PMID 34079125]; LRRC59 (BioGRID) [PMID 32788342]; LSG1 (IntAct/BioGRID) [PMID 26496610]; LUC7L2 (BioGRID) [PMID 12777385]; LYAR (IntAct/BioGRID) [PMID 12777385, 26496610, 34079125]; MAD2L2 (BioGRID) [PMID 30154076]; MAFB (BioGRID) [PMID 31822558]; MAP3K1 (IntAct/BioGRID) [PMID 26496610]; MCM10 (BioGRID) [PMID 34079125]; MCM7 (IntAct) [PMID 23764002]; MCM9 (BioGRID) [PMID 26300262, 26870752]; MECOM (BioGRID) [PMID 30462309]; MED19 (IntAct) [PMID 15175163]; MED4 (IntAct/BioGRID) [PMID 25281560]; MEPCE (IntAct/BioGRID) [PMID 17643375, 26496610]; METTL14 (IntAct/BioGRID) [PMID 29507755].
NOP56 interacts with MFAP1 (BioGRID) [PMID 34079125]; MIA3 (BioGRID) [PMID 34079125]; MKI67 (IntAct/BioGRID) [PMID 26496610]; MLLT1 (BioGRID) [PMID 34079125]; MLLT6 (IntAct/BioGRID) [PMID 26496610]; MMGT1 (BioGRID) [PMID 27342126]; MNDA (IntAct/BioGRID) [PMID 25665578]; MOV10 (BioGRID) [PMID 22658674]; MPHOSPH10 (BioGRID) [PMID 26344197, 34079125]; MRM1 (IntAct/BioGRID) [PMID 26496610]; MRTO4 (IntAct/BioGRID) [PMID 26496610]; MTCL2 (IntAct/BioGRID) [PMID 26496610]; MTDH (IntAct/BioGRID) [PMID 34591612]; MTF1 (BioGRID) [PMID 28416769]; MYBBP1A (IntAct/BioGRID) [PMID 12777385, 26496610, 34079125]; MYC (IntAct/BioGRID) [PMID 17314511, 17353931, 29467282, 30415952, 35013218, 36424410]; MYCN (BioGRID) [PMID 35013218]; MYLK2 (IntAct/BioGRID) [PMID 31980649]; NAA40 (BioGRID) [PMID 33916271]; NAP1L1 (BioGRID) [PMID 12777385]; NAT10 (IntAct/BioGRID) [PMID 26496610, 34079125]; NCBP2 (IntAct) [PMID 32960270]; NCL (BioGRID) [PMID 12777385, 34079125, 35271311]; NCLN (BioGRID) [PMID 34079125]; NCSTN (BioGRID) [PMID 22939629].
NOP56 interacts with NEIL1 (BioGRID) [PMID 33961781]; NEK4 (IntAct/BioGRID) [PMID 25798074]; NEMF (BioGRID) [PMID 22939629, 26344197]; NEUROG3 (IntAct/BioGRID) [PMID 28514442, 33961781]; NFIA (BioGRID) [PMID 22939629]; NHLH1 (IntAct/BioGRID) [PMID 35140242]; NIFK (BioGRID) [PMID 26344197, 34079125]; NIP7 (IntAct/BioGRID) [PMID 26496610]; NKAP (BioGRID) [PMID 34079125]; NKAPD1 (BioGRID) [PMID 34079125]; NKRF (BioGRID) [PMID 34079125]; NLRP7 (BioGRID) [PMID 33838681]; NMT1 (IntAct/BioGRID) [PMID 26496610]; NOC2L (IntAct/BioGRID) [PMID 26496610, 34079125]; NOC3L (BioGRID) [PMID 34079125]; NOL10 (BioGRID) [PMID 34079125]; NOL11 (BioGRID) [PMID 34079125]; NOL6 (IntAct/BioGRID) [PMID 26344197, 26496610]; NOL8 (BioGRID) [PMID 34079125]; NOL9 (BioGRID) [PMID 34079125]; NOLC1 (BioGRID) [PMID 12777385, 22939629, 26344197, 26399832, 33961781, 34079125]; NOM1 (BioGRID) [PMID 34079125]; NOP10 (IntAct/BioGRID) [PMID 26496610]; NOP14 (BioGRID) [PMID 34079125]; NOP16 (IntAct/BioGRID) [PMID 26496610].
NOP56 interacts with NOP2 (IntAct/BioGRID) [PMID 22939629, 26344197, 26496610, 34079125]; NOP53 (BioGRID) [PMID 34079125]; NOP58 (IntAct/BioGRID) [PMID 12777385, 17636026, 22939629, 26344197, 26496610, 34079125 and 2 more]; NPM1 (IntAct/BioGRID) [PMID 12777385, 26496610, 33961781, 34079125]; NR2C2 (BioGRID) [PMID 30463901]; NSA2 (BioGRID) [PMID 26344197]; NSD1 (BioGRID) [PMID 34079125]; NUCB2 (BioGRID) [PMID 34079125]; NUFIP1 (IntAct) [PMID 17636026]; NUP210 (BioGRID) [PMID 34079125]; NUP43 (BioGRID) [PMID 37689310]; NUPR1 (BioGRID) [PMID 32780723]; NXF1 (BioGRID) [PMID 22658674]; OBSL1 (BioGRID) [PMID 24711643, 31343991]; OPTN (BioGRID) [PMID 33545068]; P2RX5 (IntAct/BioGRID) [PMID 28514442]; P4HB (BioGRID) [PMID 34079125]; PAF1 (BioGRID) [PMID 34079125]; PARN (BioGRID) [PMID 34079125]; PARP1 (BioGRID) [PMID 34079125]; PCGF1 (IntAct/BioGRID) [PMID 27505670]; PDCD11 (BioGRID) [PMID 34079125]; PDIA3 (BioGRID) [PMID 34079125]; PDIA4 (BioGRID) [PMID 34079125]; PELO (BioGRID) [PMID 26344197].
NOP56 interacts with PES1 (BioGRID) [PMID 26344197, 34079125]; PHF10 (BioGRID) [PMID 34079125]; PHF2 (BioGRID) [PMID 34079125]; PHF8 (BioGRID) [PMID 34079125]; PINX1 (IntAct/BioGRID) [PMID 26496610, 34079125]; PNMA3 (IntAct/BioGRID) [PMID 26496610]; POC5 (IntAct) [PMID 35709258]; POLR1B (BioGRID) [PMID 22939629]; POLR1E (BioGRID) [PMID 34079125]; POLR1G (BioGRID) [PMID 34079125]; POLR2A (BIND) [PMID 15899964]; POP1 (IntAct/BioGRID) [PMID 22939629, 26496610]; PPAN (IntAct/BioGRID) [PMID 12777385, 26496610, 34079125]; PPIB (BioGRID) [PMID 34079125]; PPM1G (BioGRID) [PMID 34079125]; PPP1R15A (IntAct) [PMID 29109149]; PPP1R9B (BioGRID) [PMID 34591612]; PRC1 (BioGRID) [PMID 31586073]; PRDM16 (BioGRID) [PMID 30462309]; PRKCSH (BioGRID) [PMID 34079125]; PRKN (BioGRID) [PMID 35256949, 35509820]; PRPF3 (BioGRID) [PMID 34079125]; PRPF31 (BioGRID) [PMID 34079125]; PRPF6 (BioGRID) [PMID 34079125]; PRRC2A (IntAct/BioGRID) [PMID 26496610].
NOP56 interacts with PSPC1 (BioGRID) [PMID 35271311]; PTEN (BioGRID) [PMID 31685992]; PUF60 (BioGRID) [PMID 34079125]; PUM3 (BioGRID) [PMID 26344197, 34079125]; PWP1 (BioGRID) [PMID 12777385]; RAB11A (BioGRID) [PMID 35271311]; RAD18 (BioGRID) [PMID 31076518]; RAD50 (BioGRID) [PMID 22939629]; RAF1 (BioGRID) [PMID 36244648]; RANBP9 (BioGRID) [PMID 35833506]; RARA (BioGRID) [PMID 12777385, 26496610, 33961781, 34079125]; RARS1 (IntAct/BioGRID) [PMID 26496610]; RASA4 (BIND) [PMID 15574333]; RBL2 (BIND) [PMID 10766737, 15525513]; RBM11 (BioGRID) [PMID 34079125]; RBM19 (BioGRID) [PMID 34079125]; RBM28 (IntAct/BioGRID) [PMID 12777385, 26496610, 34079125]; RBM34 (BioGRID) [PMID 26344197, 34079125]; RBM39 (BioGRID) [PMID 28302793]; RBM4 (IntAct/BioGRID) [PMID 28514442]; RBMX2 (BioGRID) [PMID 34079125]; RC3H1 (BioGRID) [PMID 30209976]; RC3H2 (BioGRID) [PMID 30209976]; RCN2 (BioGRID) [PMID 34079125]; RECQL5 (BioGRID) [PMID 34079125].
NOP56 interacts with REXO4 (BioGRID) [PMID 34079125]; RFC1 (IntAct/BioGRID) [PMID 26496610]; RFC2 (IntAct/BioGRID) [PMID 26496610]; RFC3 (IntAct/BioGRID) [PMID 26496610]; RFC4 (IntAct/BioGRID) [PMID 26496610]; RFC5 (IntAct/BioGRID) [PMID 26496610]; RIOX1 (IntAct/BioGRID) [PMID 26496610]; RIOX2 (IntAct/BioGRID) [PMID 26496610]; RNF113A (BioGRID) [PMID 35819319]; RNF4 (BioGRID) [PMID 32521226]; RP9 (BioGRID) [PMID 34079125]; RPL10 (BioGRID) [PMID 12777385]; RPL10A (IntAct/BioGRID) [PMID 12777385, 26496610]; RPL11 (IntAct/BioGRID) [PMID 12777385, 22939629, 26496610]; RPL12 (IntAct/BioGRID) [PMID 12777385, 26496610]; RPL13 (BioGRID) [PMID 12777385, 33961781]; RPL13A (IntAct/BioGRID) [PMID 12777385, 26496610]; RPL14 (BioGRID) [PMID 12777385]; RPL15 (BioGRID) [PMID 12777385, 22939629]; RPL17 (BioGRID) [PMID 12777385]; RPL18 (IntAct/BioGRID) [PMID 12777385, 22939629, 28514442]; RPL18A (BioGRID) [PMID 12777385, 22939629]; RPL19 (BioGRID) [PMID 22939629]; RPL21 (BioGRID) [PMID 12777385]; RPL22 (IntAct/BioGRID) [PMID 26496610].
NOP56 interacts with RPL23 (IntAct/BioGRID) [PMID 12777385, 26496610]; RPL23A (IntAct/BioGRID) [PMID 12777385, 26496610]; RPL24 (IntAct/BioGRID) [PMID 26496610]; RPL26 (BioGRID) [PMID 12777385]; RPL27A (BioGRID) [PMID 12777385]; RPL3 (IntAct/BioGRID) [PMID 12777385, 26496610]; RPL30 (IntAct/BioGRID) [PMID 12777385, 26496610]; RPL31 (BioGRID) [PMID 12777385, 22939629, 34079125]; RPL32 (IntAct/BioGRID) [PMID 26496610]; RPL35A (BioGRID) [PMID 12777385]; RPL36 (IntAct/BioGRID) [PMID 26496610]; RPL37A (IntAct/BioGRID) [PMID 22939629, 28514442]; RPL4 (IntAct/BioGRID) [PMID 12777385, 22939629, 26496610]; RPL5 (IntAct/BioGRID) [PMID 12777385, 22939629, 26496610, 34079125]; RPL6 (IntAct/BioGRID) [PMID 12777385, 22939629, 26496610]; RPL7 (IntAct/BioGRID) [PMID 12777385, 22939629, 26496610]; RPL7A (IntAct/BioGRID) [PMID 26496610, 33961781]; RPL8 (IntAct/BioGRID) [PMID 12777385, 26496610]; RPL9 (BioGRID) [PMID 12777385]; RPL9P7 (BioGRID) [PMID 12777385]; RPL9P8 (BioGRID) [PMID 12777385]; RPLP0 (IntAct/BioGRID) [PMID 26496610]; RPN1 (BioGRID) [PMID 34079125]; RPN2 (BioGRID) [PMID 34079125]; RPS11 (BioGRID) [PMID 22939629].
NOP56 interacts with RPS12 (IntAct/BioGRID) [PMID 26496610, 35831314]; RPS13 (BioGRID) [PMID 22939629]; RPS14 (IntAct/BioGRID) [PMID 26496610]; RPS15A (IntAct/BioGRID) [PMID 22939629, 26496610]; RPS16 (BioGRID) [PMID 12777385, 35271311]; RPS19 (BioGRID) [PMID 33961781]; RPS2 (IntAct/BioGRID) [PMID 22939629, 26496610, 33961781]; RPS24 (IntAct/BioGRID) [PMID 22939629, 26496610, 34079125]; RPS25 (IntAct/BioGRID) [PMID 26496610]; RPS27 (IntAct/BioGRID) [PMID 26496610]; RPS3 (IntAct/BioGRID) [PMID 22939629, 26496610]; RPS3A (IntAct/BioGRID) [PMID 26496610]; RPS4X (IntAct/BioGRID) [PMID 12777385, 22939629, 26496610]; RPS5 (BioGRID) [PMID 22939629]; RPS6 (IntAct/BioGRID) [PMID 22939629, 26496610, 29568061, 34079125]; RPS7 (BioGRID) [PMID 22939629, 26344197]; RPS8 (BioGRID) [PMID 12777385, 22939629]; RPS9 (BioGRID) [PMID 12777385]; RPTOR (BioGRID) [PMID 25940091]; RRP12 (IntAct/BioGRID) [PMID 26496610, 34079125]; RRP15 (IntAct/BioGRID) [PMID 26496610, 34079125]; RRP1B (IntAct/BioGRID) [PMID 20926688, 34079125]; RRP8 (BioGRID) [PMID 34079125]; RRP9 (IntAct/BioGRID) [PMID 30021884, 33961781]; RRS1 (IntAct/BioGRID) [PMID 22939629, 28514442, 34079125].
NOP56 interacts with RSL1D1 (IntAct/BioGRID) [PMID 22939629, 26496610, 34079125]; RTF1 (BioGRID) [PMID 34079125]; RTRAF (IntAct/BioGRID) [PMID 26496610]; RUNX1 (BioGRID) [PMID 28533407]; SAMD1 (IntAct/BioGRID) [PMID 26496610]; SCARB2 (IntAct/BioGRID) [PMID 30833792]; SCARNA22 (BioGRID) [PMID 22751105]; SCYL2 (BioGRID) [PMID 12777385]; SDAD1 (BioGRID) [PMID 34079125]; SDCBP2 (IntAct/BioGRID) [PMID 32296183]; SENP3 (BioGRID) [PMID 33961781, 34079125]; SERPINH1 (BioGRID) [PMID 34079125]; SHMT2 (BioGRID) [PMID 22658674]; SIRT7 (BioGRID) [PMID 26867678]; SLC25A5 (BioGRID) [PMID 12777385]; SLFN11 (BioGRID) [PMID 33536335]; SLX9 (BioGRID) [PMID 34079125]; SMARCA2 (BioGRID) [PMID 26344197]; SMARCA4 (BIND/BioGRID) [PMID 15616580, 26344197]; SMN1 (IntAct/BioGRID) [PMID 19928837]; SMN2 (IntAct/BioGRID) [PMID 19928837]; SNCA (BioGRID) [PMID 36634849]; SNRNP40 (BioGRID) [PMID 37689310]; SNRNP70 (BioGRID) [PMID 29802200]; SNU13 (IntAct/BioGRID) [PMID 12777385, 22939629, 26344197, 30021884].
NOP56 interacts with SOX2 (BioGRID) [PMID 34732716]; SPRTN (BioGRID) [PMID 33567341]; SPTY2D1 (BioGRID) [PMID 34079125]; SRFBP1 (BioGRID) [PMID 34079125]; SRP14 (BioGRID) [PMID 12777385]; SRP68 (IntAct/BioGRID) [PMID 26496610]; SRPK2 (IntAct/BioGRID) [PMID 32707033]; SRPK3 (IntAct/BioGRID) [PMID 23602568]; SSB (BioGRID) [PMID 26344197]; SSRP1 (BioGRID) [PMID 34079125]; STAU1 (BioGRID) [PMID 29395067, 30948266, 36232890]; STEEP1 (BioGRID) [PMID 34079125]; STIP1 (BioGRID) [PMID 33239621]; SUB1 (BioGRID) [PMID 34079125]; SUPT16H (BioGRID) [PMID 34079125]; SUPT5H (BioGRID) [PMID 34079125]; SURF6 (BioGRID) [PMID 34079125]; TAF1 (BIND) [PMID 12808131, 15899964]; TARDBP (BioGRID) [PMID 20020773]; TBL3 (IntAct/BioGRID) [PMID 26344197, 26496610, 34079125]; TCOF1 (BioGRID/HPRD) [PMID 12777385, 26399832, 34079125]; TENT4B (BioGRID) [PMID 34079125]; TEX10 (BioGRID) [PMID 34079125]; THAP7 (BioGRID) [PMID 26186194]; TIPARP (BioGRID) [PMID 35439318].
NOP56 interacts with TMTC3 (BioGRID) [PMID 34079125]; TNFRSF19 (IntAct/BioGRID) [PMID 28514442]; TOP1 (BioGRID) [PMID 12777385, 34079125]; TOP2A (IntAct/BioGRID) [PMID 26496610]; TOP2B (BioGRID) [PMID 34079125]; TP53 (BioGRID) [PMID 32807901]; TPTE (IntAct/BioGRID) [PMID 28330616]; TRIM25 (BioGRID) [PMID 29117863]; TRIM28 (BioGRID) [PMID 29955894, 32068487]; TRIM31 (BioGRID) [PMID 34650049]; TRIM6 (BioGRID) [PMID 31992359]; TRIM64 (BioGRID) [PMID 36229750]; TRIM67 (BioGRID) [PMID 36215168]; TRMT10C (IntAct/BioGRID) [PMID 26496610]; TRMT112 (BioGRID) [PMID 22939629]; TSR1 (IntAct/BioGRID) [PMID 26496610, 34079125]; TTF1 (BioGRID) [PMID 34079125]; TUBA1A (BioGRID) [PMID 12777385]; TUBB1 (BioGRID) [PMID 12777385]; TUFM (BioGRID) [PMID 12777385]; U2AF1 (BioGRID) [PMID 12777385, 22939629]; U2AF2 (BioGRID) [PMID 12777385]; UBC (BioGRID) [PMID 16196087]; UBE2I (BioGRID) [PMID 19596686]; UBTF (IntAct/BioGRID) [PMID 26496610, 34079125].
NOP56 interacts with UCHL3 (BioGRID) [PMID 30559450]; UFL1 (BioGRID) [PMID 32807901]; UGGT1 (BioGRID) [PMID 34079125]; URB1 (IntAct/BioGRID) [PMID 26496610, 34079125]; URB2 (IntAct/BioGRID) [PMID 26496610, 34079125]; USP10 (IntAct/BioGRID) [PMID 26496610]; USP36 (BioGRID) [PMID 33852194, 34079125]; USP53 (BioGRID) [PMID 35654790]; UTP14A (BioGRID) [PMID 22939629, 26344197, 34079125]; UTP18 (BioGRID) [PMID 26344197]; UTP20 (BioGRID) [PMID 26344197, 34079125]; UTP3 (BioGRID) [PMID 34079125]; UTP4 (IntAct/BioGRID) [PMID 26496610, 34079125]; VCAM1 (IntAct) [PMID 22623428]; VDAC1 (IntAct/BioGRID) [PMID 29128334]; WDR3 (IntAct/BioGRID) [PMID 26496610, 34079125]; WDR36 (IntAct/BioGRID) [PMID 26344197, 26496610, 34079125]; WDR43 (BioGRID) [PMID 34079125]; WDR70 (BioGRID) [PMID 34079125]; WDR74 (IntAct/BioGRID) [PMID 26496610]; WDR76 (BioGRID) [PMID 27248496, 31353912]; WWOX (BioGRID) [PMID 24550385]; XPC (IntAct) [PMID 34591642]; XRN2 (BioGRID) [PMID 34079125]; YBX1 (BioGRID) [PMID 12777385].
NOP56 interacts with YY1 (IntAct/BioGRID) [PMID 35140242]; ZBTB2 (BioGRID) [PMID 33301849]; ZC3H10 (BioGRID) [PMID 33961781]; ZC3H18 (BioGRID) [PMID 29298432, 34079125]; ZFC3H1 (BioGRID) [PMID 34079125]; ZMAT2 (BioGRID) [PMID 34079125]; ZNF106 (BioGRID) [PMID 34079125]; ZNF2 (IntAct/BioGRID) [PMID 28514442]; ZNF330 (BioGRID) [PMID 34079125]; ZNF746 (BioGRID) [PMID 25315684]; ZRANB1 (BioGRID) [PMID 35944360]; ZSCAN21 (BioGRID) [PMID 34079125].
NOP56 is in a complex with ACTA2 (CORUM) [PMID 12777385]; ACTG2 (CORUM) [PMID 12777385]; BRIX1 (CORUM) [PMID 12777385]; DDX21 (CORUM) [PMID 12777385]; DHX9 (CORUM) [PMID 12777385]; EBNA1BP2 (CORUM) [PMID 12777385]; EEF1A1 (CORUM) [PMID 12777385]; EEF2 (CORUM) [PMID 12777385]; FBL (CORUM) [PMID 12777385]; GNL3 (CORUM) [PMID 12777385]; H1-10 (CORUM) [PMID 12777385]; H1-3 (CORUM) [PMID 12777385]; H2BC14 (CORUM) [PMID 12777385]; HNRNPA1 (CORUM) [PMID 12777385]; HNRNPM (CORUM) [PMID 12777385]; HNRNPU (CORUM) [PMID 12777385]; IGF2BP1 (CORUM) [PMID 12777385]; ILF2 (CORUM) [PMID 12777385]; ILF3 (CORUM) [PMID 12777385]; LUC7L2 (CORUM) [PMID 12777385]; LYAR (CORUM) [PMID 12777385]; MYBBP1A (CORUM) [PMID 12777385]; NAP1L1 (CORUM) [PMID 12777385]; NCL (CORUM) [PMID 12777385]; NOLC1 (CORUM) [PMID 12777385].
NOP56 is in a complex with NOP58 (CORUM) [PMID 12777385]; NPM1 (CORUM) [PMID 12777385]; PWP1 (CORUM) [PMID 12777385]; RBM28 (CORUM) [PMID 12777385]; RPL10 (CORUM) [PMID 12777385]; RPL10A (CORUM) [PMID 12777385]; RPL11 (CORUM) [PMID 12777385]; RPL12 (CORUM) [PMID 12777385]; RPL13 (CORUM) [PMID 12777385]; RPL13A (CORUM) [PMID 12777385]; RPL14 (CORUM) [PMID 12777385]; RPL15 (CORUM) [PMID 12777385]; RPL17 (CORUM) [PMID 12777385]; RPL18 (CORUM) [PMID 12777385]; RPL18A (CORUM) [PMID 12777385]; RPL19 (CORUM) [PMID 12777385]; RPL21 (CORUM) [PMID 12777385]; RPL22 (CORUM) [PMID 12777385]; RPL23 (CORUM) [PMID 12777385]; RPL23A (CORUM) [PMID 12777385]; RPL24 (CORUM) [PMID 12777385]; RPL26 (CORUM) [PMID 12777385]; RPL27 (CORUM) [PMID 12777385]; RPL27A (CORUM) [PMID 12777385]; RPL28 (CORUM) [PMID 12777385].
NOP56 is in a complex with RPL29 (CORUM) [PMID 12777385]; RPL3 (CORUM) [PMID 12777385]; RPL30 (CORUM) [PMID 12777385]; RPL31 (CORUM) [PMID 12777385]; RPL32 (CORUM) [PMID 12777385]; RPL35 (CORUM) [PMID 12777385]; RPL35A (CORUM) [PMID 12777385]; RPL36 (CORUM) [PMID 12777385]; RPL36A (CORUM) [PMID 12777385]; RPL37A (CORUM) [PMID 12777385]; RPL39 (CORUM) [PMID 12777385]; RPL4 (CORUM) [PMID 12777385]; RPL5 (CORUM) [PMID 12777385]; RPL6 (CORUM) [PMID 12777385]; RPL7 (CORUM) [PMID 12777385]; RPL7A (CORUM) [PMID 12777385]; RPL8 (CORUM) [PMID 12777385]; RPL9 (CORUM) [PMID 12777385]; RPL9P7 (CORUM) [PMID 12777385]; RPL9P8 (CORUM) [PMID 12777385]; RPLP0 (CORUM) [PMID 12777385]; RPLP1 (CORUM) [PMID 12777385]; RPLP2 (CORUM) [PMID 12777385]; RPS11 (CORUM) [PMID 12777385]; RPS12 (CORUM) [PMID 12777385].
NOP56 is in a complex with RPS13 (CORUM) [PMID 12777385]; RPS14 (CORUM) [PMID 12777385]; RPS15 (CORUM) [PMID 12777385]; RPS15A (CORUM) [PMID 12777385]; RPS16 (CORUM) [PMID 12777385]; RPS17 (CORUM) [PMID 12777385]; RPS18 (CORUM) [PMID 12777385]; RPS2 (CORUM) [PMID 12777385]; RPS23 (CORUM) [PMID 12777385]; RPS24 (CORUM) [PMID 12777385]; RPS29 (CORUM) [PMID 12777385]; RPS3A (CORUM) [PMID 12777385]; RPS6 (CORUM) [PMID 12777385]; RPS7 (CORUM) [PMID 12777385]; RPS8 (CORUM) [PMID 12777385]; RPS9 (CORUM) [PMID 12777385]; RSL1D1 (CORUM) [PMID 12777385]; SCYL2 (CORUM) [PMID 12777385]; SLC25A5 (CORUM) [PMID 12777385]; SNU13 (CORUM) [PMID 12777385]; SRP14 (CORUM) [PMID 12777385]; SRPK1 (CORUM) [PMID 12777385]; TCOF1 (CORUM) [PMID 12777385]; TOP1 (CORUM) [PMID 12777385]; TUBA1A (CORUM) [PMID 12777385].
NOP56 is in a complex with TUBB1 (CORUM) [PMID 12777385]; TUFM (CORUM) [PMID 12777385]; U2AF1 (CORUM) [PMID 12777385]; U2AF2 (CORUM) [PMID 12777385]; YBX1 (CORUM) [PMID 12777385].